type II interferon production (GO:0032609)
Mus musculus, miEAA, GO Annotations indirect mature

microRNAs (109):
mmu-miR-466k, mmu-miR-1a-3p, mmu-miR-339-5p, mmu-miR-329-3p, mmu-miR-3103-3p, mmu-miR-324-3p, mmu-miR-125b-5p, mmu-miR-3104-5p, mmu-miR-1928, mmu-miR-466i-3p, mmu-miR-204-5p, mmu-miR-5101, mmu-miR-684, mmu-let-7f-5p, mmu-miR-3097-3p, mmu-miR-466o-3p, mmu-miR-511-3p, mmu-miR-466i-5p, mmu-miR-29a-3p, mmu-miR-29b-3p, mmu-miR-1199-5p, mmu-miR-150-5p, mmu-miR-467f, mmu-miR-425-5p, mmu-miR-466e-5p,
mmu-miR-335-3p, mmu-miR-466m-3p, mmu-miR-1896, mmu-miR-1b-5p, mmu-miR-296-3p, mmu-miR-1943-5p, mmu-miR-185-5p, mmu-let-7g-5p, mmu-miR-10b-5p, mmu-miR-717, mmu-miR-155-5p, mmu-miR-466l-5p, mmu-miR-323-3p, mmu-miR-203-3p, mmu-miR-140-5p, mmu-miR-3100-5p, mmu-miR-882, mmu-miR-5135, mmu-miR-30d-5p, mmu-miR-675-3p, mmu-miR-10a-5p, mmu-miR-98-5p, mmu-miR-450b-3p, mmu-miR-1839-5p, mmu-miR-759,
mmu-miR-26a-5p, mmu-let-7e-5p, mmu-miR-210-3p, mmu-let-7b-5p, mmu-miR-222-3p, mmu-miR-1927, mmu-miR-384-5p, mmu-miR-30a-5p, mmu-miR-362-3p, mmu-miR-298-5p, mmu-miR-876-3p, mmu-miR-211-5p, mmu-miR-3473c, mmu-miR-1961, mmu-miR-24-3p, mmu-miR-1187, mmu-miR-466p-3p, mmu-let-7c-5p, mmu-miR-182-5p, mmu-miR-223-3p, mmu-miR-695, mmu-miR-30c-5p, mmu-miR-1198-5p, mmu-miR-297c-5p, mmu-miR-466a-5p,
mmu-miR-692, mmu-miR-30e-5p, mmu-miR-3082-5p, mmu-miR-297a-5p, mmu-miR-697, mmu-miR-221-3p, mmu-let-7d-5p, mmu-miR-297b-5p, mmu-miR-202-3p, mmu-miR-466b-3p, mmu-miR-466f-3p, mmu-miR-3473a, mmu-let-7i-5p, mmu-miR-5123, mmu-miR-706, mmu-miR-19a-3p, mmu-miR-1894-5p, mmu-miR-351-5p, mmu-miR-22-3p, mmu-miR-451a, mmu-miR-466d-5p, mmu-miR-350-3p, mmu-miR-466c-3p, mmu-miR-27a-3p, mmu-miR-3097-5p,
mmu-miR-1188-5p, mmu-miR-188-5p, mmu-miR-709, mmu-miR-376b-3p, mmu-miR-30b-5p, mmu-miR-466p-5p, mmu-let-7a-5p, mmu-miR-665-3p, mmu-miR-1953
